STAT1 (part 3 of 4)
Homo sapiens, Harmonizome dataset ENCODE Transcription Factor Targets

signal transducer and activator of transcription 1, 91kDa. The protein encoded by this gene is a member of the STAT protein family. In response to cytokines and growth factors, STAT family members are phosphorylated by the receptor associated kinases, and then form homo- or heterodimers that translocate to the cell nucleus where they act as transcription activators. This protein can be activated by various ligands including interferon-alpha, interferon-gamma, EGF, PDGF and IL6. This protein mediates the expression of a variety of genes, which is thought to be important for cell viability in response to different cell stimuli and pathogens. Two alternatively spliced transcript variants encoding distinct isoforms have been described. [provided by RefSeq, Jul 2008] (NCBI Entrez Gene Database, 6772)

Link: http://www.ncbi.nlm.nih.gov/gene/6772
Set type: transcription factor
Association: target gene-transcription factor associations by binding of transcription factor near transcription start site of gene
Measurement: transcription factor DNA-binding by ChIP-seq

Genes, continued:
METTL14, METTL15, METTL16, METTL17, METTL18, METTL21A, METTL22, METTL23, METTL25, METTL25B, METTL26, METTL27, METTL2A, METTL2B, METTL3, METTL4, METTL5, METTL6, METTL8, METTL9, MEX3A, MEX3B, MEX3C, MEX3D, MFAP1,
MFAP3, MFAP3L, MFGE8, MFHAS1, MFN1, MFN2, MFNG, MFSD1, MFSD11, MFSD12, MFSD2A, MFSD6, MFSD8, MGA, MGAT2, MGAT3, MGAT4A, MGAT4B, MGAT5, MGAT5B, MGC16275, MGC72080, MGLL, MGME1, MGMT,
MGRN1, MGST1, MGST2, MGST3, MIA2, MIA3, MIAT, MIB1, MIB2, MICAL1, MICAL2, MICAL3, MICALL1, MICALL2, MICOS10, MICOS10-NBL1, MICOS13, MICU1, MICU2, MID1IP1, MIDEAS, MIDN, MIEF1, MIEF2, MIEN1,
MIER1, MIER2, MIER3, MIF, MIF4GD, MIGA1, MIGA2, MIIP, MIMS1, MIMS2, MINDY1, MINDY2, MINDY3, MINK1, MINPP1, MIOS, MIPEP, MIR101-1, MIR10A, MIR1181, MIR1204, MIR1205, MIR1207, MIR1229, MIR1236,
MIR124-3, MIR1245A, MIR1245B, MIR1253, MIR1260B, MIR128-1, MIR1281, MIR1282, MIR1292, MIR130A, MIR130B, MIR132, MIR138-1, MIR141, MIR142, MIR146A, MIR146B, MIR148A, MIR152, MIR153-1, MIR1538, MIR1539, MIR155, MIR155HG, MIR17,
MIR17HG, MIR181A2HG, MIR18A, MIR1908, MIR191, MIR1915, MIR1915HG, MIR193A, MIR193B, MIR19A, MIR200A, MIR200C, MIR20A, MIR21, MIR210, MIR210HG, MIR2110, MIR2117, MIR212, MIR2276, MIR2277, MIR22HG, MIR23A, MIR23AHG, MIR24-2,
MIR26A1, MIR27A, MIR2861, MIR301B, MIR30E, MIR3131, MIR3142, MIR3143, MIR3150A, MIR3150B, MIR3153, MIR3155A, MIR3155B, MIR3158-1, MIR3158-2, MIR3167, MIR3173, MIR3175, MIR3178, MIR3180-5, MIR3184, MIR3188, MIR3189, MIR3190, MIR3191,
MIR3193, MIR3199-1, MIR3199-2, MIR3202-1, MIR3202-2, MIR320A, MIR320B1, MIR330, MIR339, MIR33B, MIR3609, MIR3610, MIR3613, MIR3615, MIR3622A, MIR3622B, MIR3648-1, MIR3651, MIR3652, MIR3654, MIR3655, MIR3656, MIR365A, MIR3660, MIR3661,
MIR3665, MIR3678, MIR3684, MIR3687-1, MIR3688-1, MIR3688-2, MIR378D2, MIR3912, MIR3913-1, MIR3913-2, MIR3917, MIR3925, MIR3926-1, MIR3926-2, MIR3928, MIR3936HG, MIR3939, MIR3945, MIR3960, MIR3975, MIR423, MIR425, MIR4257, MIR4258, MIR4269,
MIR4273, MIR4279, MIR4285, MIR429, MIR4322, MIR4323, MIR4420, MIR4426, MIR4427, MIR4434, MIR4437, MIR4439, MIR4442, MIR4449, MIR4453, MIR4453HG, MIR4462, MIR4466, MIR4469, MIR4470, MIR4479, MIR4482, MIR4492, MIR4493, MIR449A,
MIR449B, MIR449C, MIR4500, MIR4505, MIR4513, MIR4514, MIR4515, MIR4519, MIR4521, MIR4522, MIR4523, MIR4526, MIR4529, MIR4530, MIR4531, MIR4536-1, MIR4645, MIR4647, MIR4651, MIR4659A, MIR4659B, MIR4665, MIR4672, MIR4674, MIR4677,
MIR4678, MIR4683, MIR4687, MIR4690, MIR4692, MIR4707, MIR4710, MIR4716, MIR4724, MIR4727, MIR4733, MIR4734, MIR4736, MIR4738, MIR4739, MIR4741, MIR4750, MIR4754, MIR4756, MIR4757, MIR4767, MIR4781, MIR4784, MIR4793, MIR4795,
MIR4799, MIR484, MIR548C, MIR548Z, MIR564, MIR567, MIR589, MIR611, MIR612, MIR614, MIR615, MIR623, MIR632, MIR636, MIR638, MIR639, MIR641, MIR646HG, MIR658, MIR659, MIR663A, MIR663B, MIR7-3, MIR7-3HG, MIR718,
MIR760, MIR762, MIR766, MIR770, MIR9-1, MIR9-2, MIR92B, MIR933, MIR942, MIRLET7I, MIS12, MIS18A, MIS18BP1, MISO1, MITD1, MITF, MIX23, MKI67, MKKS, MKLN1, MKNK1, MKNK2, MKRN1, MKRN2, MKS1,
MLEC, MLF2, MLH1, MLH3, MLKL, MLLT1, MLLT10, MLLT10P1, MLLT11, MLLT3, MLLT6, MLST8, MLX, MLXIP, MLYCD, MMAA, MMAB, MMACHC, MMADHC, MMD, MMGT1, MMP16, MMP23B, MMP9, MMRN1,
MMS19, MMS22L, MMUT, MNAT1, MND1, MNDA, MNMIP1, MNS1, MNT, MNX1, MOAP1, MOB1A, MOB1B, MOB2, MOB3A, MOB3B, MOB3C, MOB4, MOCOS, MOCS2, MOCS3, MOGS, MOK, MON1A, MON1B,
MON2, MORC2, MORC2-AS1, MORC3, MORF4L1, MORF4L2, MORN1, MORN2, MORN4, MORN5, MOSMO, MOSPD1, MOSPD2, MOSPD3, MOV10, MPC1, MPC2, MPDU1, MPEG1, MPG, MPHOSPH10, MPHOSPH6, MPHOSPH8, MPI, MPLKIP,
MPND, MPP1, MPPE1, MPRIP, MPST, MPV17, MPV17L2, MPZL1, MPZL3, MR1, MRE11, MREG, MRFAP1, MRFAP1L1, MRGBP, MRI1, MRM1, MRM2, MRM3, MRNIP, MROH8, MRPL1, MRPL10, MRPL11, MRPL12,
MRPL13, MRPL14, MRPL15, MRPL16, MRPL17, MRPL18, MRPL19, MRPL2, MRPL20, MRPL21, MRPL22, MRPL23, MRPL24, MRPL27, MRPL28, MRPL3, MRPL30, MRPL32, MRPL33, MRPL34, MRPL35, MRPL36, MRPL37, MRPL38, MRPL39,
MRPL4, MRPL40, MRPL41, MRPL42, MRPL43, MRPL44, MRPL45, MRPL45P2, MRPL46, MRPL47, MRPL48, MRPL49, MRPL50, MRPL51, MRPL52, MRPL53, MRPL54, MRPL55, MRPL57, MRPL58, MRPL9, MRPS10, MRPS11, MRPS12, MRPS14,
MRPS15, MRPS16, MRPS17, MRPS18A, MRPS18C, MRPS2, MRPS21, MRPS22, MRPS23, MRPS24, MRPS25, MRPS26, MRPS27, MRPS28, MRPS30, MRPS31, MRPS33, MRPS34, MRPS35, MRPS5, MRPS6, MRPS7, MRPS9, MRRF, MRS2,
MRTFA, MRTFB, MRTO4, MS4A1, MS4A6E, MS4A7, MSANTD2, MSANTD3, MSANTD4, MSC, MSGN1, MSH2, MSH3, MSH6, MSI2, MSL1, MSL2, MSL3, MSL3B, MSMO1, MSN, MSRA, MSRB1, MSRB2, MST1,
MST1P2, MST1R, MSTO1, MSTO2P, MT1DP, MT1X, MT2A, MTA2, MTA3, MTAP, MTARC2, MTBP, MTCH1, MTCH2, MTCP1, MTDH, MTERF1, MTERF2, MTERF3, MTERF4, MTF1, MTF2, MTFMT, MTFP1, MTFR1,
MTFR1L, MTFR2, MTG2, MTHFD1, MTHFD1L, MTHFD2, MTHFD2L, MTHFR, MTHFS, MTHFSD, MTIF2, MTIF3, MTMR1, MTMR10, MTMR12, MTMR14, MTMR2, MTMR3, MTMR4, MTMR6, MTMR9, MTNAP1, MTO1, MTOR, MTPAP,
MTPN, MTR, MTRES1, MTREX, MTRF1, MTRF1L, MTRFR, MTRNR2L1, MTRR, MTTP, MTX1, MTX2, MTX3, MUC1, MUC17, MUCL1, MUL1, MUM1, MUS81, MUTYH, MVB12A, MVD, MVK, MVP, MX1,
MX2, MXD1, MXD3, MXD4, MXI1, MXRA7, MYB, MYBBP1A, MYBL1, MYBL2, MYBPC2, MYC, MYCBP, MYCBP2, MYCBPAP, MYCL, MYD88, MYDGF, MYEF2, MYG1, MYH10, MYH7B, MYH9, MYL12A, MYL12B,
MYL5, MYL6, MYL6B, MYLIP, MYLK-AS1, MYLK4, MYNN, MYO15B, MYO18A, MYO19, MYO1C, MYO1D, MYO1E, MYO1F, MYO1G, MYO3B, MYO5A, MYO5B, MYO6, MYO7A, MYO9A, MYO9B, MYORG, MYPOP, MYRF-AS1,
MYSM1, MZB1, MZT1, MZT2A, MZT2B, N4BP1, N4BP2, N4BP2L1, N4BP2L2, N4BP3, NAA15, NAA16, NAA20, NAA25, NAA30, NAA35, NAA38, NAA40, NAA50, NAA60, NAA80, NAALAD2, NAB1, NAB2, NABP1,
NABP2, NACA, NACC1, NACC2, NADK, NADK2, NADSYN1, NAE1, NAF1, NAGA, NAGK, NAGLU, NAGPA, NAIF1, NAMPT, NANOS1, NANP, NANS, NAP1L1, NAP1L4, NAPA, NAPB, NAPEPLD, NAPG, NAPRT,
NAPSB, NARF, NARS1, NARS2, NASP, NAT10, NAT9, NAXD, NAXE, NBAS, NBEA, NBEAL1, NBEAL2, NBN, NBPF1, NBPF10, NBPF15, NBR1, NBR2, NCALD, NCAPD2, NCAPD3, NCAPG, NCAPG2, NCAPH,
NCAPH2, NCBP1, NCBP2, NCBP3, NCDN, NCEH1, NCF2, NCF4, NCK1, NCK2, NCKAP1, NCKAP1L, NCKAP5L, NCKIPSD, NCLN, NCOA1, NCOA2, NCOA3, NCOA4, NCOA5, NCOA6, NCOA7, NCOR1, NCOR2, NCR2,
NCSTN, NDC1, NDC80, NDE1, NDEL1, NDFIP1, NDFIP2, NDOR1, NDRG1, NDRG3, NDST2, NDUFA1, NDUFA10, NDUFA11, NDUFA12, NDUFA13, NDUFA2, NDUFA3, NDUFA5, NDUFA6, NDUFA7, NDUFA8, NDUFA9, NDUFAB1, NDUFAF1,
NDUFAF2, NDUFAF3, NDUFAF4, NDUFAF5, NDUFAF6, NDUFAF7, NDUFAF8, NDUFB1, NDUFB10, NDUFB11, NDUFB2, NDUFB3, NDUFB4, NDUFB5, NDUFB6, NDUFB7, NDUFB8, NDUFB9, NDUFC1, NDUFC2, NDUFC2-KCTD14, NDUFS1, NDUFS3, NDUFS4, NDUFS5,
NDUFS6, NDUFS7, NDUFS8, NDUFV1, NDUFV2, NDUFV3, NEAT1, NECAP1, NECAP2, NECTIN1, NECTIN2, NEDD1, NEDD4, NEDD4L, NEDD8, NEDD8-MDP1, NEDD9, NEIL2, NEIL3, NEK1, NEK10, NEK11, NEK2, NEK3, NEK4,
NEK5, NEK6, NEK7, NEK8, NEK9, NELFA, NELFB, NELFCD, NEMF, NEMP1, NEMP2, NENF, NES, NETO2, NEU1, NEU3, NEURL2, NEURL3, NEURL4, NEUROG2, NEXMIF, NF1, NF2, NFAM1, NFAT5,
NFATC1, NFATC2IP, NFATC3, NFATC4, NFE2L1, NFE2L2, NFE2L3, NFIA, NFIC, NFIL3, NFKB1, NFKB2, NFKBIA, NFKBIB, NFKBID, NFKBIE, NFKBIL1, NFKBIZ, NFRKB, NFS1, NFU1, NFX1, NFXL1, NFYA, NFYB,
NFYC, NGDN, NGLY1, NGRN, NHEJ1, NHERF1, NHLRC1, NHLRC2, NHLRC3, NHLRC4, NHP2, NHSL1-AS1, NIBAN1, NIBAN2, NIBAN3, NICN1, NICOL1, NID1, NIF3L1, NIFK, NIM1K, NIN, NINJ1, NIP7, NIPA1,
NIPA2, NIPAL1, NIPAL2, NIPAL3, NIPBL, NIPSNAP1, NIPSNAP2, NIPSNAP3A, NIPSNAP3B, NISCH, NIT1, NIT2, NKAIN1, NKAIN2, NKAP, NKAPD1, NKAPP1, NKD1, NKG7, NKIRAS1, NKIRAS2, NKRF, NKTR, NLE1, NLGN3,
NLK, NLN, NLRC3, NLRP1, NLRX1, NMB, NMD3, NME1, NME1-NME2, NME2, NME3, NME4, NME6, NME7, NMI, NMNAT1, NMRAL1, NMRK1, NMT1, NMT2, NMUR1, NNMT, NNT, NOA1, NOB1,
NOC2L, NOC3L, NOC4L, NOCT, NOD1, NOD2, NOG, NOL10, NOL11, NOL12, NOL3, NOL4, NOL4L, NOL6, NOL7, NOL8, NOL9, NOLC1, NOM1, NONO, NOP10, NOP14, NOP14-AS1, NOP16, NOP2,
NOP53, NOP56, NOP58, NOP9, NOPCHAP1, NOS1AP, NOSIP, NOTCH1, NOTCH2NLA, NOTUM, NOX4, NOXA1, NPAS4, NPAT, NPBWR1, NPC1, NPC2, NPDC1, NPEPPS, NPFF, NPHP1, NPHP3, NPHP3-ACAD11, NPHP3-AS1, NPHP4,
NPL, NPLOC4, NPM1, NPM2, NPM3, NPPA-AS1, NPR1, NPR2, NPRL2, NPRL3, NPTN, NPY1R, NQO1, NQO2, NR1D1, NR1D2, NR1H2, NR1H3, NR2C1, NR2C2, NR2C2AP, NR2F1, NR2F2, NR3C1, NR3C2,
NR4A1, NR4A2, NR4A3, NR6A1, NRARP, NRAS, NRBF2, NRBP1, NRBP2, NRDC, NRDE2, NRF1, NRG2, NRGN, NRIP1, NRM, NRN1, NRN1L, NRP1, NRROS, NRSN2, NRXN2, NRXN3, NSA2, NSD1,
NSDHL, NSFL1C, NSG2, NSL1, NSMAF, NSMCE1, NSMCE2, NSMCE3, NSMCE4A, NSMF, NSRP1, NSUN2, NSUN3, NSUN4, NSUN5, NSUN6, NT5C, NT5C2, NT5C3A, NT5C3B, NT5DC1, NT5DC2, NT5DC3, NT5E, NT5M,
NTAN1, NTHL1, NTMT1, NTN1, NTN3, NTNG1, NTPCR, NTRK1, NTRK2, NUAK2, NUB1, NUBP1, NUBP2, NUBPL, NUCB1, NUCB2, NUCKS1, NUCLEOLIN, NUDC, NUDCD1, NUDCD2, NUDCD3, NUDT1, NUDT12, NUDT13,
NUDT15, NUDT16, NUDT16L1, NUDT17, NUDT18, NUDT19, NUDT2, NUDT21, NUDT22, NUDT3, NUDT4, NUDT4B, NUDT5, NUDT6, NUDT7, NUDT8, NUDT9, NUF2, NUFIP1, NUFIP2, NUMA1, NUMB, NUMBL, NUP107, NUP133,
NUP153, NUP155, NUP160, NUP188, NUP205, NUP210, NUP214, NUP35, NUP37, NUP42, NUP43, NUP50, NUP54, NUP58, NUP62, NUP62CL, NUP85, NUP88, NUP93, NUP98, NUS1, NUSAP1, NUTF2, NVL, NXF1,
NXN, NXPE3, NXPH3, NXT1, NXT2, NYAP1, OARD1, OAS1, OAS2, OAS3, OASL, OAT, OAZ1, OAZ2, OAZ3, OBI1, OCEL1, OCIAD1, OCIAD2, OCLN, OCRL, ODAD1, ODAD3, ODAD4, ODC1,
ODF2, ODF2L, ODR4, OFD1, OGA, OGDH, OGDHL, OGFOD1, OGFOD2, OGFOD3, OGFR, OGFRL1, OGG1, OGT, OIP5, OIP5-AS1, OLA1, OLIG2, OLMALINC, OMA1, OPA1, OPA3, OPLAH, OPN3, OPN5,
OPRL1, OPTN, OR10H3, OR2L13, OR2T1, OR2T3, OR4S1, OR5J2, OR6K3, ORAI1, ORAI2, ORAI3, ORC1, ORC2, ORC3, ORC4, ORC5, ORC6, ORMDL1, ORMDL2, ORMDL3, OS9, OSBP, OSBPL11, OSBPL2,
OSBPL3, OSBPL7, OSBPL8, OSBPL9, OSCAR, OSCP1, OSER1, OSGEP, OSGEPL1, OSGIN2, OSM, OSMR, OSR2, OST4, OSTC, OSTF1, OSTM1, OTOP2, OTUB1, OTUB2, OTUD1, OTUD3, OTUD4, OTUD5, OTUD6B,
OTUD7B, OTULIN, OTX1, OVCA2, OXA1L, OXCT1, OXLD1, OXNAD1, OXR1, OXSM, OXSR1, OXTR, P2RX4, P2RX7, P2RY10, P2RY11, P2RY8, P3H1, P3H4, P4HA1, P4HA2, P4HB, P4HTM, PA2G4, PAAF1,
PABIR1, PABIR2, PABPC1, PABPC1L, PABPC4, PABPC4L, PABPN1, PACC1, PACRG, PACRGL, PACS1, PACS2, PACSIN2, PAF1, PAFAH1B1, PAFAH1B2, PAFAH1B3, PAFAH2, PAG1, PAGR1, PAH, PAICS, PAIP1, PAIP2, PAIP2B,
PAK1, PAK1IP1, PAK2, PAK4, PAK6, PALB2, PALD1, PALM2AKAP2, PALS1, PALS2, PAM, PAM16, PAN2, PAN3, PAN3-AS1, PANK1, PANK2, PANK3, PANK4, PANX1, PAPOLA, PAPOLG, PAPPA2, PAPSS1, PAQR3,
PAQR4, PAQR8, PARD6A, PARD6B, PARK7, PARL, PARM1, PARN, PARP1, PARP10, PARP11, PARP12, PARP14, PARP15, PARP16, PARP2, PARP3, PARP4, PARP6, PARP8, PARP9, PARPBP, PARS2, PASK, PATL1,
PATZ1, PAWR, PAX5, PAXBP1, PAXBP1-AS1, PAXIP1, PAXX, PBK, PBLD, PBRM1, PBX1, PBX2, PBX3, PBX4, PBXIP1, PCA3, PCBD1, PCBD2, PCBP1, PCBP1-AS1, PCBP2, PCCA, PCCB, PCDH1, PCDH12,
PCDH15, PCDH9, PCDHGA10, PCDHGA11, PCDHGB3, PCDHGB7, PCDHGC3, PCED1A, PCED1B, PCF11, PCGF1, PCGF2, PCGF3, PCGF5, PCGF6, PCID2, PCIF1, PCK2, PCLAF, PCLO, PCM1, PCMT1, PCMTD1, PCMTD2, PCNA,
PCNA-AS1, PCNP, PCNT, PCNX1, PCNX3, PCNX4, PCOTH, PCSK1, PCSK4, PCSK7, PCTP, PCYOX1, PCYOX1L, PCYT1A, PCYT2, PDAP1, PDCD1, PDCD10, PDCD11, PDCD1LG2, PDCD2, PDCD2L, PDCD4, PDCD5, PDCD6,
PDCD6IP, PDCD7, PDCL, PDCL3, PDE12, PDE3B, PDE4A, PDE4DIP, PDE5A, PDE6D, PDE7A, PDE8A, PDF, PDGFRA, PDGFRL, PDHA1, PDHB, PDHX, PDIA3, PDIA4, PDIA5, PDIA6, PDIK1L, PDK1, PDK2,
PDK3, PDLIM1, PDLIM2, PDLIM5, PDLIM7, PDP1, PDP2, PDPK1, PDRG1, PDS5A, PDS5B, PDSS1, PDSS2, PDXDC1, PDXK, PDXP, PDZD11, PDZD7, PDZD8, PDZD9, PEA15, PEAK1, PEAR1, PEBP1, PECR,
PEDS1, PEDS1-UBE2V1, PEF1, PEG10, PELI1, PELI3, PELO, PELP1, PEMT, PEPD, PER1, PER2, PER3, PERP, PES1, PET100, PET117, PEX1, PEX10, PEX11A, PEX11B, PEX12, PEX13, PEX14, PEX16,
PEX19, PEX2, PEX26, PEX3, PEX39, PEX5, PEX5L, PEX6, PEX7, PFAS, PFDN1, PFDN2, PFDN4, PFDN5, PFKFB2, PFKFB3, PFKFB4, PFKL, PFKM, PFKP, PFN1, PFN2, PFN4, PGAM1, PGAP1,
PGAP2, PGAP3, PGAP6, PGBD1, PGBD4, PGD, PGGHG, PGGT1B, PGK1, PGLS, PGM1, PGM2, PGM2L1, PGM3, PGP, PGPEP1, PGRMC1, PGRMC2, PGS1, PHACTR4, PHAF1, PHAX, PHB1, PHB2, PHC3,
PHETA1, PHF1, PHF10, PHF11, PHF12, PHF13, PHF14, PHF19, PHF20, PHF20L1, PHF21A, PHF23, PHF5A, PHF7, PHF8, PHIP, PHKA2, PHKB, PHKG2, PHLDA1, PHLDA2, PHLDA3, PHLDB3, PHLPP1, PHOSPHO1,
PHOSPHO2, PHOSPHO2-KLHL23, PHPT1, PHRF1, PHTF1, PHTF2, PHYH, PHYKPL, PI4K2A, PI4K2B, PI4KA, PI4KB, PIAS1, PIAS2, PIAS3, PIAS4, PIBF1, PICALM, PICK1, PIDD1, PIERCE1, PIEZO1, PIEZO2, PIF1, PIGA,
PIGB, PIGC, PIGF, PIGG, PIGH, PIGK, PIGL, PIGM, PIGN, PIGO, PIGP, PIGQ, PIGS, PIGT, PIGU, PIGV, PIGW, PIGX, PIGY, PIGZ, PIH1D1, PIH1D2, PIK3AP1, PIK3C3, PIK3CA,
PIK3CD, PIK3CD-AS1, PIK3IP1, PIK3R1, PIK3R2, PIK3R3, PIK3R4, PIK3R5, PIK3R6, PIKFYVE, PILRA, PILRB, PIM1, PIM2, PIM3, PIMREG, PIN1, PIN4, PINK1, PINX1, PIP4K2A, PIP4K2B, PIP4K2C, PIP4P1, PIP4P2,
PIP5K1A, PIP5K1B, PIP5K1C, PIP5KL1, PIR, PISD, PITHD1, PITPNA, PITPNB, PITPNC1, PITPNM1, PITRM1, PITX3, PJA2, PJVK, PKD1, PKD2, PKD2L2, PKIA, PKIB, PKIG, PKM, PKMYT1, PKN1, PKN2,
PKN3, PKNOX1, PKP4, PLA1A, PLA2G15, PLA2G2A, PLA2G3, PLA2G4C, PLA2G6, PLAA, PLAAT3, PLAAT4, PLAC8, PLAG1, PLAGL1, PLAGL2, PLAU, PLAUR, PLBD2, PLCB1, PLCB2, PLCB3, PLCD3, PLCG1, PLCG2,
PLCL1, PLCL2, PLCXD1, PLCXD2, PLCXD3, PLD1, PLD2, PLD3, PLD4, PLD6, PLEC, PLEK, PLEKHA2, PLEKHA3, PLEKHA8, PLEKHA8P1, PLEKHB2, PLEKHF1, PLEKHF2, PLEKHG1, PLEKHG2, PLEKHG4, PLEKHG7, PLEKHH3, PLEKHJ1,
PLEKHM2, PLEKHM3, PLEKHN1, PLEKHO2, PLEKHS1, PLGRKT, PLIN2, PLIN3, PLK1, PLK2, PLK3, PLK4, PLLP, PLOD1, PLOD3, PLP2, PLPBP, PLPP1, PLPP3, PLPP5, PLPP6, PLRG1, PLS1, PLS3, PLSCR1,
PLSCR3, PLSCR4, PLTP, PLXDC1, PLXNA3, PLXNB2, PLXNB3, PLXNC1, PM20D2, PMAIP1, PMCH, PMEL, PMEPA1, PMF1, PMF1-BGLAP, PML, PMM1, PMM2, PMPCA, PMPCB, PMS1, PMS2, PMS2P1, PMS2P3, PMS2P4,
PMVK, PNISR, PNKD, PNKP, PNMA1, PNN, PNO1, PNP, PNPLA2, PNPLA4, PNPLA6, PNPLA7, PNPLA8, PNPO, PNPT1, PNRC1, PNRC2, POC1A, POC1B, POC1B-GALNT4, POC5, PODNL1, POF1B, POFUT1, POFUT2,
POFUT3, POFUT4, POGK, POGLUT1, POGLUT2, POGLUT3, POGZ, POLA1, POLA2, POLB, POLD1, POLD2, POLD3, POLD4, POLDIP2, POLDIP3, POLE2, POLE3, POLE4, POLG, POLG2, POLH, POLI, POLK, POLL,
POLM, POLQ, POLR1A, POLR1B, POLR1C, POLR1D, POLR1E, POLR1F, POLR1G, POLR2A, POLR2B, POLR2C, POLR2D, POLR2E, POLR2F, POLR2G, POLR2H, POLR2I, POLR2J4, POLR2K, POLR2L, POLR2M, POLR3A, POLR3B, POLR3C,
POLR3D, POLR3E, POLR3F, POLR3G, POLR3GL, POLR3H, POLR3K, POLRMT, POM121, POM121C, POM121L2, POMK, POMP, POMT1, POMT2, PON2, PON3, POP1, POP4, POP5, POP7, POPDC3, POR, PORCN, POT1,
POU2AF1, POU2F1, POU2F2, POU2F3, POU3F1, POU3F2, POU6F1, PPA1, PPA2, PPAN, PPAN-P2RY11, PPARA, PPARD, PPARGC1B, PPAT, PPCDC, PPCS, PPDPF, PPFIA1, PPFIA3, PPFIBP1, PPFIBP2, PPHLN1, PPIA, PPIB,
PPID, PPIE, PPIF, PPIG, PPIH, PPIL1, PPIL2, PPIL3, PPIL4, PPIL6, PPM1A, PPM1B, PPM1D, PPM1F, PPM1G, PPM1J, PPM1K, PPM1L, PPM1M, PPM1N, PPME1, PPOX, PPP1CA, PPP1CB, PPP1CC,
PPP1R12A, PPP1R12B, PPP1R12C, PPP1R13B, PPP1R13L, PPP1R14B, PPP1R15A, PPP1R15B, PPP1R16B, PPP1R2, PPP1R21, PPP1R27, PPP1R35, PPP1R37, PPP1R3B, PPP1R3D, PPP1R3E, PPP1R3F, PPP1R3G, PPP1R7, PPP1R8, PPP1R9B, PPP2CA, PPP2CB, PPP2R1A,
PPP2R1B, PPP2R2A, PPP2R3B, PPP2R3C, PPP2R5A, PPP2R5B, PPP2R5C, PPP2R5D, PPP2R5E, PPP3CA, PPP3CA-DT, PPP3CB, PPP3CC, PPP3R1, PPP4C, PPP4R1L, PPP4R2, PPP4R3A, PPP4R3B, PPP5C, PPP6C, PPP6R1, PPP6R2, PPP6R3, PPRC1,
PPT1, PPTC7, PPWD1, PPY, PQBP1, PRADC1, PRAME, PRC1, PRCC, PRCD, PRCP, PRDM1, PRDM10, PRDM10-DT, PRDM15, PRDM2, PRDM4, PRDM8, PRDX1, PRDX2, PRDX3, PRDX4, PRDX5, PRDX6, PREB,
PRELID1, PRELID3A, PRELID3B, PREP, PREPL, PREX1, PREX2, PRH1-PRR4, PRICKLE3, PRICKLE4, PRIM1, PRIM2, PRIMPOL, PRKAA1, PRKAB1, PRKAB2, PRKACA, PRKAG1, PRKAR1A, PRKAR1B, PRKAR2A, PRKAR2B, PRKCB, PRKCD, PRKCE,
PRKCH, PRKCI, PRKCSH, PRKD2, PRKDC, PRKN, PRKRA, PRKRIP1, PRKX, PRLR, PRMT1, PRMT2IP, PRMT3, PRMT5, PRMT6, PRMT7, PRMT9, PRND, PRNP, PRNT, PROB1, PROCA1, PROCR, PRORP, PRORSD1P,
PROS1, PROSER1, PROSER3, PRP4K, PRPF18, PRPF19, PRPF3, PRPF31, PRPF38A, PRPF38B, PRPF39, PRPF4, PRPF40A, PRPF40B, PRPF6, PRPF8, PRPS1, PRPSAP1, PRPSAP2, PRR11, PRR12, PRR13, PRR14, PRR14L, PRR18,
PRR19, PRR5-ARHGAP8, PRR7, PRRC1, PRRC2C, PRRG2, PRRG4, PRRT2, PRRT3, PRSS27, PRSS56, PRTFDC1, PRUNE1, PRXL2A, PRXL2B, PRXL2C, PSAP, PSAT1, PSCA, PSD, PSD4, PSEN1, PSEN2, PSENEN, PSIP1,
PSKH1, PSMA1, PSMA2, PSMA3, PSMA3-AS1, PSMA4, PSMA5, PSMA6, PSMA7, PSMB1, PSMB10, PSMB2, PSMB3, PSMB4, PSMB5, PSMB6, PSMB7, PSMB8, PSMC1, PSMC2, PSMC3, PSMC3IP, PSMC4, PSMC5, PSMC6,
PSMD1, PSMD10, PSMD11, PSMD12, PSMD13, PSMD14, PSMD2, PSMD3, PSMD4, PSMD5, PSMD6, PSMD7, PSMD8, PSMD9, PSME1, PSME2, PSME3, PSME3IP1, PSME4, PSMF1, PSMG1, PSMG2, PSMG3, PSMG4, PSORS1C2,
PSPC1, PSPH, PSRC1, PSTK, PSTPIP2, PTAR1, PTBP1, PTBP2, PTBP3, PTCD1, PTCD2, PTCD3, PTDSS1, PTDSS2, PTEN, PTER, PTGER3, PTGER4, PTGES2, PTGES3, PTGR1, PTGR2, PTGS2, PTH2R, PTK2,
PTK2B, PTK6, PTMA, PTMS, PTOV1, PTP4A1, PTP4A2, PTPA, PTPMT1, PTPN1, PTPN11, PTPN12, PTPN13, PTPN18, PTPN2, PTPN22, PTPN23, PTPN4, PTPN6, PTPN7, PTPN9, PTPRC, PTPRCAP, PTPRF, PTPRG,
PTPRU, PTRH1, PTRH2, PTRHD1, PTS, PTTG1, PTTG1IP, PUDP, PUF60, PUM1, PUM2, PUM3, PURA, PURB, PURG, PUS1, PUS10, PUS3, PUS7, PUS7L, PUSL1, PVR, PVT1, PWP1, PWP2,
PWWP2A, PWWP2B, PXDC1, PXK, PXMP4, PXN, PXT1, PXYLP1, PYCARD, PYCR1, PYCR2, PYCR3, PYGB, PYGO2, PYROXD1, QARS, QDPR, QKI, QNG1, QPCTL, QPRT, QRICH1, QRSL1, QSER1, QSOX1,
QSOX2, QTMAN, QTRT1, QTRT2, R3HCC1, R3HCC1L, R3HDM1, R3HDM4, RAB10, RAB11A, RAB11B, RAB11FIP1, RAB11FIP2, RAB11FIP3, RAB12, RAB13, RAB14, RAB18, RAB1A, RAB1B, RAB20, RAB21, RAB22A, RAB23, RAB24,
RAB26, RAB27A, RAB28, RAB29, RAB2A, RAB2B, RAB30, RAB33B, RAB34, RAB35, RAB36, RAB38, RAB39A, RAB39B, RAB3A, RAB3B, RAB3D, RAB3GAP1, RAB3GAP2, RAB3IP, RAB40B, RAB40C, RAB43, RAB4A, RAB4B,
RAB4B-EGLN2, RAB5A, RAB5B, RAB5C, RAB5IF, RAB6A, RAB7A, RAB8A, RAB8B, RAB9A, RABAC1, RABEP1, RABEP2, RABEPK, RABGAP1, RABGAP1L, RABGEF1, RABGGTA, RABGGTB, RABIF, RABL2A, RABL3, RABL6, RAC1, RAC2,
RAC3, RACGAP1, RAD1, RAD17, RAD18, RAD21, RAD21-AS1, RAD23A, RAD23B, RAD50, RAD51, RAD51AP1, RAD51AP2, RAD51B, RAD51C, RAD51D, RAD51L3-RFFL, RAD52, RAD54B, RAD54L, RAD9A, RAD9B, RADX, RAE1, RAET1K,
RAF1, RAI1, RALA, RALB, RALBP1, RALGAPA1, RALGAPA2, RALGAPB, RALGDS, RALGPS1, RALY, RAMAC, RAMP1, RAN, RANBP1, RANBP10, RANBP2, RANBP3, RANBP6, RANBP9, RANGAP1, RANGRF, RAP1A, RAP1B, RAP1GDS1,
RAP2A, RAP2B, RAP2C, RAPGEF1, RAPGEF3, RAPGEF5, RAPGEF6, RARA, RARS1, RARS2, RASA1, RASA2, RASA3, RASAL1, RASAL2, RASAL3, RASGEF1B, RASGRP1, RASGRP2, RASIP1, RASL11A, RASL11B, RASSF1, RASSF2, RASSF3,
RASSF4, RASSF5, RASSF6, RASSF7, RAVER1, RB1, RB1CC1, RBAK, RBAK-RBAKDN, RBBP4, RBBP5, RBBP6, RBBP7, RBBP8, RBBP9, RBCK1, RBFA, RBIS, RBKS, RBL1, RBL2, RBM10, RBM11, RBM12, RBM12B,
RBM12B-AS1, RBM14, RBM14-RBM4, RBM15, RBM15B, RBM17, RBM18, RBM19, RBM22, RBM23, RBM25, RBM26, RBM26-AS1, RBM27, RBM28, RBM3, RBM33, RBM34, RBM38, RBM39, RBM4, RBM41, RBM42, RBM43, RBM45,
RBM47, RBM48, RBM4B, RBM5, RBM6, RBM7, RBM8A, RBMS2, RBMS3, RBMX, RBMX2, RBMXL1, RBP1, RBPJ, RBSN, RBX1, RC3H2, RCAN1, RCBTB1, RCBTB2, RCC1, RCC1L, RCC2, RCCD1, RCE1,
RCHY1, RCL1, RCN1, RCN2, RCOR1, RCOR3, RCSD1, RDH10, RDH11, RDH14, RDM1, RDX, REC8, RECQL, RECQL4, RECQL5, REEP3, REEP4, REEP5, REEP6, REL, RELA, RELB, RELCH, RELL1,
RELL2, RELT, REPIN1, REPS1, RER1, RERE, RERG, RESF1, REST, RETREG2, RETREG3, RETSAT, REV1, REV3L, REX1BD, REXO1, REXO2, REXO4, RFC1, RFC2, RFC3, RFC4, RFC5, RFESD, RFFL,
RFK, RFNG, RFT1, RFTN1, RFWD3, RFX1, RFX2, RFX3, RFX5, RFX7, RFXANK, RFXAP, RGCC, RGL1, RGL2, RGMB, RGP1, RGS1, RGS10, RGS14, RGS16, RGS17, RGS19, RGS2, RGS3,
RGS5, RGS9, RGS9BP, RHBDD1, RHBDD2, RHBDD3, RHBDF2, RHEB, RHEBL1, RHEX, RHNO1, RHOA, RHOB, RHOBTB3, RHOC, RHOF, RHOG, RHOH, RHOQ, RHOT1, RHOT2, RHOV, RHPN1, RHPN1-AS1, RIBC1,
RIC1, RIC8A, RIC8B, RICTOR, RIDA, RIF1, RIGI, RILP, RILPL2, RIMOC1, RIMS3, RIN1, RIN3, RING1, RINL, RINT1, RIOK1, RIOK2, RIOK3, RIOX1, RIOX2, RIPK2, RIPK3, RIPOR1, RIPOR2,
RIPOR3, RIPPLY2, RIT1, RITA1, RLF, RLIG1, RMC1, RMDN1, RMDN3, RMI1, RMI2, RMND1, RMND5B, RMP64, RMRP, RNASE4, RNASE6, RNASE7, RNASEH1, RNASEH2A, RNASEH2B, RNASEH2C, RNASEK, RNASEK-C17orf49, RNASEL,
RNASET2, RND1, RNF10, RNF103, RNF11, RNF111, RNF113A, RNF114, RNF115, RNF121, RNF122, RNF123, RNF125, RNF126, RNF13, RNF130, RNF135, RNF138, RNF138P1, RNF139, RNF141, RNF144A, RNF144B, RNF145, RNF146,
RNF149, RNF151, RNF166, RNF167, RNF168, RNF169, RNF170, RNF180, RNF181, RNF185, RNF186, RNF187, RNF19A, RNF19B, RNF2, RNF20, RNF207, RNF213, RNF214, RNF215, RNF216, RNF216P1, RNF224, RNF24, RNF25,
RNF26, RNF31, RNF32, RNF32-DT, RNF34, RNF38, RNF4, RNF40, RNF41, RNF43, RNF44, RNF5P1, RNF6, RNF7, RNF8, RNFT1, RNFT2, RNGTT, RNH1, RNLS, RNMT, RNPC3, RNPEP, RNPEPL1, RNPS1,
RNU11, RNU12, RNU4ATAC, RNU6ATAC, RO60, ROCK2, ROGDI, ROM1, ROMO1, ROPN1L, RORB, RP2, RP9, RP9P, RPA1, RPA2, RPA3, RPAIN, RPAP1, RPAP2, RPAP3, RPE, RPF1, RPF2, RPGR,
RPGRIP1L, RPH3A, RPIA, RPL10, RPL10A, RPL11, RPL12, RPL13, RPL13A, RPL13AP5, RPL14, RPL15, RPL17, RPL17-C18orf32, RPL18, RPL18A, RPL19, RPL21, RPL21P28, RPL22, RPL22L1, RPL23, RPL23A, RPL23AP53, RPL23AP7
